# regulation of establishment or maintenance of cell polarity

Organism: Drosophila melanogaster
Source: Gene Ontology annotations
Aspect: biological process
Evidence codes: IBA biological aspect of ancestor

Any process that modulates the frequency, rate or extent of the specification, formation or maintenance of anisotropic intracellular organization or cell growth patterns.

Genes annotated directly (1):
- l(2)gl (lethal (2) giant larvae): involved in, IBA

Further genes annotated to more specific terms (2):
- wake (wide awake)
- slmb (supernumerary limbs)

Identifier: GO:0032878
Parent terms: is a regulation of cellular process
Regulates: regulates establishment or maintenance of cell polarity
Child terms with annotated genes: regulation of establishment of cell polarity (2)
